Organism: Homo sapiens
Source: miEAA, NPInter mature

microRNAs (61):
- hsa-miR-1184
- hsa-miR-1224-3p
- hsa-miR-1251-5p
- hsa-miR-1252-5p
- hsa-miR-1272
- hsa-miR-128-3p
- hsa-miR-1294
- hsa-miR-1299
- hsa-miR-1301-3p
- hsa-miR-130a-3p
- hsa-miR-140-3p
- hsa-miR-151a-3p
- hsa-miR-153-3p
- hsa-miR-15b-3p
- hsa-miR-200a-3p
- hsa-miR-200b-3p
- hsa-miR-202-3p
- hsa-miR-2052
- hsa-miR-21-3p
- hsa-miR-216a-3p
- hsa-miR-219a-2-3p
- hsa-miR-2276-3p
- hsa-miR-301a-3p
- hsa-miR-302b-3p
- hsa-miR-302d-3p
- hsa-miR-3065-3p
- hsa-miR-30a-3p
- hsa-miR-30d-3p
- hsa-miR-30e-3p
- hsa-miR-3137
- hsa-miR-3149
- hsa-miR-3168
- hsa-miR-3174
- hsa-miR-3190-5p
- hsa-miR-335-3p
- hsa-miR-33a-3p
- hsa-miR-363-3p
- hsa-miR-375-3p
- hsa-miR-377-3p
- hsa-miR-4263
- hsa-miR-4277
- hsa-miR-4288
- hsa-miR-4294
- hsa-miR-4295
- hsa-miR-454-3p
- hsa-miR-455-3p
- hsa-miR-495-3p
- hsa-miR-505-3p
- hsa-miR-513b-5p
- hsa-miR-548m
- hsa-miR-548t-5p
- hsa-miR-551b-3p
- hsa-miR-570-3p
- hsa-miR-576-3p
- hsa-miR-590-3p
- hsa-miR-603
- hsa-miR-632
- hsa-miR-7-1-3p
- hsa-miR-7-2-3p
- hsa-miR-924
- hsa-miR-938

microRNA set: AQP4
